Gene set: MP:0003893 increased hepatocyte proliferation
Species: Mus musculus
Database: Enrichr library MGI Mammalian Phenotype 2017
Set type: genes associated with a phenotype

Genes (11):
- Col1a1 (collagen, type I, alpha 1)
- Entpd5 (ectonucleoside triphosphate diphosphohydrolase 5)
- Esrp2 (epithelial splicing regulatory protein 2)
- Hnf1a (HNF1 homeobox A)
- Ifngr1 (interferon gamma receptor 1)
- Igf2 (insulin-like growth factor 2)
- Ncoa5 (nuclear receptor coactivator 5)
- Plg (plasminogen)
- Sec61a1 (SEC61 translocon subunit alpha 1)
- Tgfbr2 (transforming growth factor, beta receptor II)
- Trim24 (tripartite motif-containing 24)
